GO term: lysophosphatidic acid acyltransferase activity
Species: Canis lupus familiaris
Database: Gene Ontology annotations
Description: Catalysis of the transfer of acyl groups from an acyl-CoA to lysophosphatidic acid to form phosphatidic acid.
Identifier: GO:0042171
Synonyms: LPAAT activity
Parent terms: is a lysophospholipid acyltransferase activity
Child terms with annotated genes: 1-acylglycerol-3-phosphate O-acyltransferase activity (10)
Aspect: molecular function
Evidence codes: IBA biological aspect of ancestor; IEA electronic annotation

Genes annotated directly: enables, IBA; IEA (4):
LPCAT2, ABHD4, ABHD5, LPCAT4

Genes annotated directly: enables, IEA (5):
ABHD8 AGPAT3 AGPAT4 LPCAT1 PNPLA3

Further genes annotated to more specific terms (5):
AGPAT1 AGPAT2 AGPAT5 GPAT3 LCLAT1
